GO term: phytochelatin-metal complex formation
Species: Candida parapsilosis CDC317
Database: Gene Ontology annotations
Description: A phytochelatin metabolic process in which a metal is incorporated with phytochelatin to form a complex.
Identifier: GO:0090423
Parent terms: is a phytochelatin metabolic process
Aspect: biological process
Evidence codes: IEA electronic annotation

Genes annotated directly (1):
- GSH2 (glutathione synthase): acts upstream of or within, IEA
